Oreothlypis gutturalis: curated Gene Ontology annotations
Source: UniProt-GOA
Evidence codes: ISS sequence or structural similarity

mitochondrial inner membrane (cellular component, GO:0005743)
- MT-CYB (Cytochrome b): located in, ISS
